# Bone marrow_CT2_transitional B cell

Organism: Homo sapiens
Source: Harmonizome dataset HuBMAP ASCT+B Annotations
Set type: cell type
Association: gene-cell type associations from curated genetic association studies
Measurement: association by various assays and literature curation

Genes (12):
- BCL7A (BAF chromatin remodeling complex subunit BCL7A)
- CD14 (CD14 molecule)
- CD19 (CD19 molecule)
- CD24 (CD24 molecule)
- CLEC9A (C-type lectin domain containing 9A)
- FCGR3B (Fc gamma receptor IIIb)
- FCRLA (Fc receptor like A)
- IGLL5 (immunoglobulin lambda like polypeptide 5)
- IL3RA (interleukin 3 receptor subunit alpha)
- NCAM1 (neural cell adhesion molecule 1)
- SOX4 (SRY-box transcription factor 4)
- TCL1A (TCL1 family AKT coactivator A)

Link: http://purl.obolibrary.org/obo/CL_0000818
